Organism: Homo sapiens
Source: Enrichr library Rare Diseases GeneRIF ARCHS4 Predictions
Set type: genes associated with a disease
Resource: https://www.ncbi.nlm.nih.gov/gene/about-generif

Genes (200):
NHSL2, MEFV, ADCY9, DACT3, ABTB1, C12orf57, AP1M1, CXCR1, FFAR2, MRNIP, TAF1D, CCAR1, SPI1, VSIR, RP1-34L19.1, NCF1, GPR35, ADGRE5, CFP, ARHGEF1, BTN3A2, NOP56, CTC-281F24.3, ZFR2, FCGR2A,
HLA-E, NFAM1, PIK3CD, NCF1B, NEUROG1, ICAM3, SAP25, PTAFR, TMEM107, HINT3, CDC5L, TNFRSF10C, LRMDA, C5AR2, RP11-354K4.1, CBFA2T2, TIGD3, LPAR2, ZNF414, GTF2IRD2, RIPOR2, NPFFR1, FGR, ABCA7, CEACAM3,
ZNF75A, FAM157A, P2RY13, FPR2, WFDC11, YPEL3, HCK, MMP25, LILRA1, EXD1, HLA-C, ITGAX, SFI1, CRB1, SCAND3, SH2D3C, SLC11A1, HES6, SLC4A8, TSLIG3C, TECPR1, SLC27A1, PLIN5, IL17RA, WBP1,
DPYSL4, ARGFXP1, CORO7, PEAK3, SHKBP1, CXCR2, ABC7-42418200C9.1, JAML, MICAL1, AC004386.4, GMIP, MYO1F, PLEKHM1P1, FCAR, SPSB3, BRAT1, USF1, GGA1, AACS, SHF, GIMAP1, ANKRD13D, ACAP1, EIF4A2, ZNF382,
SYTL1, LILRB3, RASGRP4, CD300LB, CNR2, CSKMT, P2RX5-TAX1BP3, WDR31, ZNF688, APBA3, CORO1A, NDUFS7, RGS16, DBP, FGD3, LRRC25, C19orf48P, WAS, LY6G5B, PSTPIP1, ARRB2, LILRA2, ALG14, FCHO1, SLC12A9,
CDC42SE1, PCBP4, CHST5, ZNF557, ARHGAP45, FRAT1, SIAE, NHLH1, ARHGAP9, BLCAP, SNHG32, RABGGTB, LIMD2, C3orf62, HLA-B, CD37, SLC24A4, RNF166, FMNL1, GPSM3, CDK10, PGBD4, CYBC1, LILRA6, NLRP1,
SIRPB2, RASA4, CHRNB4, GK5, CSF3R, UBAP2, PCDHB1, SIRPB1, CA5A, DPP9, DPEP2, RP11-252A24.2, NLRP12, CCDC88B, S1PR4, ATG16L2, SELPLG, PSD4, R3HDM4, NAGK, CTC1, MOB3A, ZDHHC18, MAGED4, SPPL2B,
IL12RB1, LLNLF-173C4.2, LRCH4, S1PR3, CSF2RA, ARHGAP30, MTRNR2L3, AKNA, DLL1, LILRA5, FPR1, CCR3, TRIM73, FAM3A, RASGRP2, TXNIP, CYTH4, CARD14, INKA2, ST3GAL2, ADAM8, SIGLEC14, SCAND2P, GPR83, ZNF774

Set: Spondylocostal dysostosis 1
